# ventral spinal cord development (GO:0021517)

Organism: Danio rerio
Source: FishEnrichr library GO Biological Process GeneRIF Predicted zscore
Set type: genes predicted for the term from their co-expression with genes already linked to it

Genes (53):
abcc6a, alcama, bmp3, bsx, ccdc80, cdh2, cdon, chrna6, cldn5a, col11a2, col18a1a, col2a1a, col4a6, col9a1b, crabp2a, dla, egf, entpd5a, esama, fgfr2, fgfr3, gli1, gli2a, igfbp3, ihhb,
inhbb, jam3b, kdm6ba, ldb2a, mdka, mef2ca, meis1b, net1, neurog1, notch3, nr2f1a, otx2b, pax6a, pax6b, plod1a, rasl11b, robo4, s1pr1, scube1, sema3d, shhb, six3b, slit3, smad3a, sparc,
unc119a1, vsx1, yap1
